GO term: hypothalamus cell differentiation
Species: Danio rerio
Database: Gene Ontology annotations
Description: The differentiation of cells that will contribute to the structure and function of the hypothalamus.
Identifier: GO:0021979
Parent terms: is a cell differentiation; part of hypothalamus development
Child terms with annotated genes: hypothalamus gonadotrophin-releasing hormone neuron differentiation (3)
Aspect: biological process
Evidence codes: IMP mutant phenotype

Genes annotated directly (4):
- sim1a (SIM bHLH transcription factor 1a): acts upstream of or within, IMP PMID:19234064
- lef1 (lymphoid enhancer binding factor 1): acts upstream of or within, IMP PMID:22975330
- etv5b (ETS variant transcription factor 5b): acts upstream of or within, IMP PMID:23250211
- arnt2 (aryl hydrocarbon receptor nuclear translocator 2): acts upstream of or within, IMP PMID:19234064

Further genes annotated to more specific terms (3):
cars2 ndnf lgr4
